Organism: Homo sapiens
Source: CellMarker 2.0
Tissue: Bone marrow
Condition: normal

Marker genes (10):
- CD27 (CD27 molecule): experiment (PMID 30279229, 33963182)
- CD38 (CD38 molecule): experiment (PMID 30279229, 32538534, 34349096)
- ICAM1 (intercellular adhesion molecule 1): reported as CD54; experiment (PMID 26130131)
- IGLL5 (immunoglobulin lambda like polypeptide 5): experiment (PMID 35260165)
- KIT (KIT proto-oncogene, receptor tyrosine kinase): reported as CD117; experiment (PMID 15512818)
- LY9 (lymphocyte antigen 9): reported as CD229; experiment (PMID 26130131)
- MZB1 (marginal zone B and B1 cell specific protein): experiment (PMID 34349096, 35260165)
- SDC1 (syndecan 1): reported as CD138; experiment (PMID 10667416, 11933459, 14983940, 24385542, 24689045, 26130131, 30279229, 32471990, 32538534, 33963182)
- SLAMF7 (SLAM family member 7): reported as CD319; experiment (PMID 24385542, 26130131, 32471990, 33963182)
- TNFRSF17 (TNF receptor superfamily member 17): reported as CD269; experiment (PMID 24385542, 32471990, 33963182, 34845188)

Cell type: Plasma cell, Bone marrow
Cell Ontology: CL:0000786
Papers: The Mi15 monoclonal antibody (anti-syndecan-1) is a reliable marker for quantifying plasma cells in paraffin-embedded bone marrow biopsy specimens. Human pathology 2000 (PMID 10667416) | [Syndecan-1 (CD138): an immunohistochemical marker of plasma cell tumors]. Ceskoslovenska patologie 2002 (PMID 11933459) | CD138 (syndecan-1), a plasma cell marker immunohistochemical profile in hematopoietic and nonhematopoietic neoplasms. American journal of clinical pathology 2004 (PMID 14983940) | C-kit receptor (CD117) expression on plasma cells in monoclonal gammopathies. Leukemia & lymphoma 2004 (PMID 15512818) | Robust isolation of malignant plasma cells in multiple myeloma. Blood 2014 (PMID 24385542) | Flow cytometry assessment of in vitro generated CD138+ human plasma cells. BioMed research international 2014 (PMID 24689045) | Utility of CD54, CD229, and CD319 for the identification of plasma cells in patients with clonal plasma cell diseases. Cytometry. Part B, Clinical cytometry 2015 (PMID 26130131) | Gene Expression Profiling Reveals Aberrant T-cell Marker Expression on Tumor Cells of Waldenstr m's Macroglobulinemia. Clinical cancer research : an official journal of the American Association for 2019 (PMID 30279229)
